Organism: Homo sapiens
Source: Harmonizome dataset TargetScan Predicted Conserved microRNA Targets
Set type: microRNA
Association: target gene-microRNA associations predicted using conserved miRNA seed sequences
Measurement: association by computational motif search

Genes (373):
BHLHE40, PIK3C3, STEAP4, MYSM1, DLG4, ACAN, HTR4, CENPBD1P, AAMP, CNOT2, YTHDF2, CCKAR, CCBE1, KCMF1, FFAR2, RNF41, ELAPOR2, USP27X, GNPAT, HAS3, FBXO11, DCAF1, TMC5, SMAD2, HOXB7,
COL11A2, APBA1, SORBS3, ERGIC1, CCDC178, UTP15, MBD1, ASCL4, TSR2, PPP1R9A, FOSB, AMOTL1, CHL1, TMEM87A, KANSL2, JUND, ZCCHC7, S100PBP, RBSN, DIP2B, ITGAL, ABCC4, ZNF470, KAT7, ETV5,
TLDC2, CAP1, CYTH1, AMIGO1, FLVCR2, XPNPEP3, PSRC1, SYBU, NMNAT3, IGFBP5, LOC100507462, SERTAD1, OPRK1, RTF1, PAPSS2, IL10, TMEM178B, ISM2, XKR9, IREB2, GAB2, ZNF813, ANKRD13A, BNIP1, DOCK5,
ENY2, PEG3, TDRKH, WSCD2, CHP2, PDCD6IP, ABHD10, ASB11, FBXL22, EIF4E2, QPCTL, CRY2, ESYT3, CHMP7, CLU, FAM91A1, ALDH7A1, HMGB3, MAP3K13, STAG2, TAOK3, CDADC1, KMT2D, CNR1, ATP10D,
CDC27, FST, ZKSCAN1, PLAAT5, ZC3H7B, FAF2, GPC4, FBXL16, RGS16, CACUL1, F5, PHKB, RABL3, TCEANC2, METTL8, CD164L2, BEND4, ASXL2, NSD2, PADI2, TSPAN6, MOSMO, TRIM9, FGB, CAMK2G,
ZNRF2, PLCG1, ABHD4, FAT2, C20orf203, SOCS3, VEGFA, EPPIN, PPP2CA, TMEM174, ADAR, AMMECR1, ORAI1, PSMD9, DLX2, RRN3, HOXB8, ANKRD6, HIC2, BEND3, WDR81, CPD, ZNF629, TCF4, MYBBP1A,
PPP1CB, IPO5, CDH12, USP48, POM121, STARD13, ETNK1, KPNA6, NSD1, MSTO1, SUCO, CNBP, SPRYD4, NT5C2, ST3GAL2, NLGN2, TSR1, FAM222A, CCDC149, PCYOX1L, LINC02874, GTF2A2, FLT4, FOXI2, FAM76A,
AMER1, RASGEF1C, POC1B-GALNT4, STK36, CYP4V2, RAB39B, GALNT4, SNX27, TM9SF4, ARHGEF33, CCNT2, NKAPD1, HDDC3, CHURC1, IGF2BP2, KIF1C, SHOX2, FZD3, KCNC4, RAB10, ZBTB43, CELF3, BSN, HNRNPUL1, TRNP1,
DPYSL3, SACK1F, SETD1B, NRP2, TRIOBP, SBNO1, WIPF2, ZIC5, SPTY2D1, ADO, KLF12, LENG8, TM9SF3, ADIPOR2, PTPRT, DISP3, MRTFB, ZNF608, DCLRE1B, CREB5, TMEM79, HEXIM1, RBFOX2, DNAL1, IP6K1,
EREG, SLC35F5, MTA2, THSD7A, POPDC1, ZBTB44, CACNA1E, MLLT3, MCPH1, NR2F2, USP12, FIGNL2, GALNT1, STIMATE, SRSF1, SP6, ANKRD50, PTCH1, USH1G, ZHX2, GCM1, CSRNP3, RAB11FIP4, QRSL1, NSL1,
FZD4, DDX43, ETS1, NTRK3, DLG3, EIF4E3, PAN3, PLXNA2, PTPN7, KCNN3, GALNT15, MARVELD1, PXN, GXYLT1, LRCH4, CDK6, CREB1, NAV1, KIF3B, UBN1, NLGN4X, SERINC3, MYO6, ADAMTS15, GPC6,
RTL5, ACOT11, ADARB2, SLC9A6, GIGYF2, CALU, EFNB1, SCAF1, CNOT6L, CNGB1, RGS7BP, ZNF747, NFIB, YAP1, OXSR1, SH3PXD2B, SMG5, PDGFRA, ZNF469, GRSF1, NLGN4Y, ZNF704, SLC35B4, RFLNB, LHX6,
ACTMAP, SENP1, LYRM2, FAM131B, ZNF609, UCK2, ZBED4, MTCP1, OPCML, ELMO1, SPATS2L, BCAS3, CLIC4, CAMK2A, ADD1, CDC42SE1, HK2, PALD1, CLTC, ELL2, CELSR2, SRGAP3, DLG2, CEP20, CCDC117,
UNC45B, NPAS4, MIEF1, ZDHHC7, LIMK2, USP46, MAML1, TNRC6B, ENPP1, TMEM242, RUBCN, C1orf21, CLIC5, MAP3K3, LMO3, NIPAL3, CDON, TAOK1, CLCN5, WIZ, SCN5A, SLC7A6, LINC03122, PRDM16, FSTL1,
GRIP2, UNC5C, FBXL20, STX3, GPAT4, CTDSP2, HPCAL4, CHST3, CLSPN, SRF, CRTAP, VPS53, CABP4, C22orf46P, NPNT, SMAD3, PAG1, GDF11, HIF1AN, LPP, LRRC55, STK4, OTUD3

Gene list: hsa-miR-1236
microRNA 1236. microRNAs (miRNAs) are short (20-24 nt) non-coding RNAs that are involved in post-transcriptional regulation of gene expression in multicellular organisms by affecting both the stability and translation of mRNAs. miRNAs are transcribed by RNA polymerase II as part of capped and polyadenylated primary transcripts (pri-miRNAs) that can be either protein-coding or non-coding. The primary transcript is cleaved by the Drosha ribonuclease III enzyme to produce an approximately 70-nt stem-loop precursor miRNA (pre-miRNA), which is further cleaved by the cytoplasmic Dicer ribonuclease to generate the mature miRNA and antisense miRNA star (miRNA*) products. The mature miRNA is incorporated into a RNA-induced silencing complex (RISC), which recognizes target mRNAs through imperfect base pairing with the miRNA and most commonly results in translational inhibition or destabilization of the target mRNA. The RefSeq represents the predicted microRNA stem-loop. [provided by RefSeq, Sep 2009] (NCBI Entrez Gene Database, 100302242)
Link: http://www.targetscan.org/cgi-bin/targetscan/vert_70/targetscan.cgi?mirg=hsa-miR-1236
